Disease: Progressive External Ophthalmoplegia with Mitochondrial DNA Deletions, Autosomal Dominant, 1
Species: Homo sapiens
Database: DisGeNET, curated associations
UMLS: C1834846
Class: Disease or Syndrome

Associated genes (5):
- POLG (DNA polymerase gamma, catalytic subunit): score 0.70; CTD, GENOMICS_ENGLAND, ORPHANET, UNIPROT; 10 papers
- SLC25A4 (solute carrier family 25 member 4): score 0.30; ORPHANET; 2 papers
- POLG2 (DNA polymerase gamma 2, accessory subunit): score 0.30; ORPHANET; 1 papers
- RRM2B (ribonucleotide reductase regulatory TP53 inducible subunit M2B): score 0.30; ORPHANET; 2 papers
- TWNK (twinkle mtDNA helicase): score 0.30; ORPHANET; 2 papers
